Organism: Homo sapiens
Source: Enrichr library Rare Diseases GeneRIF ARCHS4 Predictions
Set type: genes associated with a disease
Resource: https://www.ncbi.nlm.nih.gov/gene/about-generif

Genes (200):
ABR, ACSL6, ADAM11, ADCY1, ADGRB2, AGAP2, AK5, ANK2, ANKRD24, APBA1, APLP1, ARHGEF4, ASPNAT, ATP1A3, ATP2B2, ATP2B3, ATP6V0A1, ATP9A, B3GAT1, BRSK1, BSN, C1orf115, CA11, CABP1, CADM2,
CADM3, CALM1, CALM3, CAMK2A, CAMK2B, CAMK2N1, CAMKK2, CAMTA2, CCK, CDK5R2, CEND1, CHD5, CHN1, CHRM1, CLIP3, CLSTN3, CPLX1, CPLX2, CPNE6, CREG2, DDN, DIRAS2, DLG2, DLG4, DLGAP1,
DLGAP3, DNAJC6, DNM1, DNM3, DOCK3, EPB41L1, EPB41L3, FAIM2, FAM131B, FAM163B, FAM168A, FBXL16, GABARAPL1, GABBR1, GABBR2, GABRA1, GABRD, GABRG2, GALNT17, GAS7, GDI1, GNAO1, GRIN1, GRIN2A, HAPLN4,
HCN2, HPCA, HPCAL4, IDS, ITPK1, JPH3, KCNA1, KCNA2, KCNC1, KCNC2, KCNH3, KCNJ4, KCNJ9, KCNQ2, KCNS1, KCNT1, KIAA0513, KIF1A, KIF3C, KIF5A, LGI3, LMTK3, LONRF2, LYNX1, MAP1A,
MAP3K10, MAPK8IP1, MAPK8IP2, MAPRE3, MCF2L, MTURN, MYO5A, NAPB, NCDN, NCS1, NDFIP1, NDRG2, NDRG4, NFASC, NGEF, NPTXR, NRGN, NRXN2, OGDHL, OLFM1, PACSIN1, PAQR6, PCDHGC5, PDZD4, PEX5L,
PHF24, PHYHIP, PITPNM3, PNMA8B, PPP2R2C, PPP3R1, PREPL, PRKAR1B, PRKCE, PSD, RAB3A, RAB6B, RAP1GAP, RAPGEF4, RASGRF1, RBFOX1, RIMS3, RP5-1187M17.10, RPH3A, RUNDC3A, SCAMP5, SCD5, SCN1B, SCN2A, SCN2B,
SEPTIN4, SEPTIN5, SERPINI1, SLC12A5, SLC17A7, SLC1A2, SLC22A17, SLC25A18, SLC6A1, SLC6A17, SLC6A7, SLC8A2, SNAP25, SNAP91, SNCB, SNPH, SPTAN1, SPTBN4, SRCIN1, STX1A, STX1B, STXBP1, SULT4A1, SV2B, SYN1,
SYN2, SYNGR1, SYNPR, SYP, SYT1, SYT11, SYT7, TEF, THRA, TMEM130, TMEM151B, TMEM59L, TMOD2, TOLLIP, TPPP, TSPAN7, TUBB4A, UNC13A, UNC5A, VAMP2, VSNL1, WBP2, YWHAG, YWHAH, ZNF365

Set: Dyskinesia drug induced
